Pheochromocytoma_cell
Homo sapiens, Enrichr library Jensen TISSUES

Set type: genes or proteins expressed in a tissue or cell type
Resource: http://tissues.jensenlab.org/

Genes (11):
- SYT4 (synaptotagmin 4)
- SLC6A2 (solute carrier family 6 member 2)
- CHGA (chromogranin A)
- RIT1 (Ras like without CAAX 1)
- TH (tyrosine hydroxylase)
- NTRK1 (neurotrophic receptor tyrosine kinase 1)
- ADM (adrenomedullin)
- CREB1 (cAMP responsive element binding protein 1)
- EGF (epidermal growth factor)
- FOS (Fos proto-oncogene, AP-1 transcription factor subunit)
- NGF (nerve growth factor)
